Organism: Bos taurus
Source: Gene Ontology annotations
Aspect: biological process
Evidence codes: IBA biological aspect of ancestor; IEA electronic annotation; ISS sequence or structural similarity

Genes annotated directly (6):
- DIO2 (iodothyronine deiodinase 2): involved in, ISS; IBA; IEA
- CRYM (crystallin mu): involved in, IBA
- DIO3 (iodothyronine deiodinase 3): involved in, IBA; IEA
- SULT1A1 (sulfotransferase family, cytosolic, 1A, phenol-preferring, member 1): involved in, ISS
- IYD (iodotyrosine deiodinase): involved in, IBA; IEA
- SULT1B1 (sulfotransferase family 1B member 1): involved in, ISS; IEA

Further genes annotated to more specific terms (8):
DUOX2 CTSK DIO1 SLC5A5 TG SLC26A7 CPQ DUOX1

GO term: thyroid hormone metabolic process
The chemical reactions and pathways involving any of the compounds secreted by the thyroid gland, largely thyroxine and triiodothyronine.
Identifier: GO:0042403
Synonyms: thyroid hormone metabolism
Parent terms: is a modified amino acid metabolic process; is a phenol-containing compound metabolic process; is a hormone metabolic process
Child terms with annotated genes: thyroid hormone generation (7); thyroid hormone catabolic process (3)
